TG(24:1(15Z)/22:4(7Z,10Z,13Z,16Z)/18:3(6Z,9Z,12Z))
Homo sapiens, Harmonizome dataset HMDB Metabolites of Enzymes

Link: http://www.hmdb.ca/metabolites/HMDB52255
Set type: metabolite
Association: protein-metabolite associations by manual literature curation
Measurement: association by literature curation

Genes (34):
APOE, APOA4, MGLL, PNLIPRP2, LIPF, CPT1A, CETP, MOGAT1, PNLIPRP1, DGAT1, CPT2, LPL, P4HB, CD36, MTTP, MOGAT2, PNLIP, APOC3, LIPA, PNPLA4, SLC27A1, APOA5, LIPE, PNPLA3, LIPG,
PLB1, LIPC, DGAT2, APOB, APOA1, MOGAT3, CES1, CEL, CPT1B
